# Kapur-Toriello Syndrome

Organism: Homo sapiens
Source: Rat Genome Database disease ontology annotations
Evidence codes: IAGP association of genotype and phenotype

Genes annotated directly (1):
- BMP4 (bone morphogenetic protein 4): IAGP from ClinVar PMID:25741868

Identifier: DOID:9001517
Synonyms: Cleft lip palate, facial, eye, heart and intestinal anomalies; Long columella with cleft lip-palate and eye, heart, and intestinal anomalies
Parent terms: is a intellectual disability; is a syndrome; is a cleft palate; is a Multiple Abnormalities; is a Eye Abnormalities; is a Craniofacial Abnormalities; is a cleft lip
